Organism: Homo sapiens
Source: Alliance of Genome Resources disease annotations
Evidence codes: IAGP association of genotype and phenotype

Associated genes (1):
- BRAF (B-Raf proto-oncogene, serine/threonine kinase): implicated, IAGP PMID:25346165

Disease: dysembryoplastic neuroepithelial tumor
A rare brain tumor that occurs in children and is characterized by long-standing, intractable partial complex seizures.
Identifier: DOID:2679
Synonyms: DNET; DNT; dysembryoplastic neuroepithelial neoplasm; dysembryoplastic neuroepithelial tumour
Parent terms: is a central nervous system benign neoplasm; is a high grade glioma
